Organism: Rattus norvegicus
Source: Alliance of Genome Resources disease annotations
Evidence codes: IEA electronic annotation

Associated genes (1):
- Gabrb2 (gamma-aminobutyric acid type A receptor subunit beta 2): implicated via orthology, IEA based on GABRB2 (Hsa)

Disease: developmental and epileptic encephalopathy 92
A developmental and epileptic encephalopathy characterized by onset of seizures in infancy or early childhood, global developmental delay and variable intellectual disability that has material basis in heterozygous mutation in the GABRB2 gene on chromosome 5q34.
Identifier: DOID:0080471
Synonyms: DEE92; IECEE2; infantile or early childhood epileptic encephalopathy 2
Parent terms: is a autosomal dominant disease; is a developmental and epileptic encephalopathy
